Chondroitin sulfate/dermatan sulfate metabolism
Homo sapiens, Harmonizome dataset Reactome Pathways 2024

Link: https://reactome.org/PathwayBrowser/#/R-HSA-1793185
Set type: pathway
Association: protein-pathway associations from curated pathways
Measurement: association by literature curation

Genes (50):
AGRN, ARSB, B3GALT6, B3GAT1, B3GAT2, B3GAT3, B4GALT7, BCAN, BGN, CHPF, CHPF2, CHST11, CHST12, CHST13, CHST14, CHST15, CHST3, CHST7, CHST9, CHSY1, CHSY3, CSGALNACT1, CSGALNACT2, CSPG4, CSPG5,
DCN, DSE, DSEL, GPC1, GPC2, GPC3, GPC4, GPC5, GPC6, HEXA, HEXB, HSPG2, HYAL1, HYAL3, IDS, IDUA, NCAN, SDC1, SDC2, SDC3, SDC4, UST, VCAN, XYLT1, XYLT2
